microRNA set: MAML1-RBP-Jkappa- ICN1 complex (GO:0002193)
Species: Mus musculus
Database: miEAA, GO Annotations indirect mature

microRNAs (12):
mmu-miR-380-3p, mmu-miR-34a-3p, mmu-miR-324-3p, mmu-miR-19b-3p, mmu-miR-133a-5p, mmu-miR-146a-5p, mmu-miR-146b-5p, mmu-miR-139-5p, mmu-miR-146a-3p, mmu-miR-34c-5p, mmu-miR-340-5p, mmu-miR-34a-5p
